regulation of fibroblast migration (GO:0010762)
Mus musculus, miEAA, GO Annotations indirect mature

microRNAs (36):
- mmu-miR-1187
- mmu-miR-335-3p
- mmu-miR-207
- mmu-miR-717
- mmu-miR-343
- mmu-let-7b-5p
- mmu-miR-466p-5p
- mmu-miR-467f
- mmu-miR-706
- mmu-miR-495-3p
- mmu-miR-1198-5p
- mmu-miR-466d-5p
- mmu-miR-511-3p
- mmu-miR-29c-3p
- mmu-miR-29b-3p
- mmu-miR-329-3p
- mmu-miR-466f-3p
- mmu-miR-1192
- mmu-miR-34b-5p
- mmu-miR-124-3p
- mmu-miR-466k
- mmu-miR-466i-3p
- mmu-miR-466g
- mmu-miR-466l-5p
- mmu-miR-466a-5p
- mmu-miR-362-3p
- mmu-miR-466i-5p
- mmu-miR-3097-3p
- mmu-miR-29a-3p
- mmu-miR-669f-3p
- mmu-miR-425-5p
- mmu-miR-340-5p
- mmu-miR-466e-5p
- mmu-miR-3473c
- mmu-miR-149-5p
- mmu-miR-17-5p
